AGO1
Homo sapiens, miEAA, TransmiR Transcription factors precursor

microRNAs (7):
- hsa-mir-10396a
- hsa-mir-12136
- hsa-mir-3648-2
- hsa-mir-4485
- hsa-mir-6785
- hsa-mir-8078
- hsa-mir-8089
